Cell type: cytotoxic CD4 T cell, thymus
Species: Homo sapiens
Database: Human Reference Atlas ASCT+B tables
Located in: medulla of thymus
Organ: thymus
References: https://doi.org/10.1126/science.aay3224

Gene markers (10):
- DUSP4 (dual specificity phosphatase 4)
- PRDM1 (PR/SET domain 1)
- RNF19A (ring finger protein 19A, RBR E3 ubiquitin protein ligase)
- GZMK (granzyme K)
- IL10 (interleukin 10)
- CST7 (cystatin F)
- CKLF (chemokine like factor)
- ARID5B (AT-rich interaction domain 5B)
- RGS1 (regulator of G protein signaling 1)
- GZMA (granzyme A)
